# malignant fibrous histiocytoma

Organism: Xenopus tropicalis
Source: Alliance of Genome Resources disease annotations
Evidence codes: IEA electronic annotation

The most commonly diagnosed soft tissue sarcoma. It is a neoplasm with a fibrohistiocytic appearance found chiefly in later adult life, with peak incidence in the 7th decade.

Associated genes (2):
- creb1 (cAMP responsive element binding protein 1): implicated via orthology, IEA based on CREB1 (Hsa)
- ppargc1a (PPARG coactivator 1 alpha): implicated via orthology, IEA based on PPARGC1A (Hsa)

Identifier: DOID:1907
Synonyms: Fibroxanthosarcoma; malignant fibrohistiocytic tumor; malignant fibrohistiocytic tumors; malignant fibrous histiocytomas; malignant fibroxanthoma; MFH
Parent terms: is a sarcoma; is a histiocytoma; is a undifferentiated sarcoma
